# positive regulation of neutrophil mediated killing of gram-negative bacterium (GO:0070963)

Organism: Homo sapiens
Source: miEAA, GO Annotations indirect mature

microRNAs (85):
- hsa-miR-1-3p
- hsa-miR-106a-5p
- hsa-miR-106b-5p
- hsa-miR-122-5p
- hsa-miR-1224-3p
- hsa-miR-1266-3p
- hsa-miR-1277-5p
- hsa-miR-1304-3p
- hsa-miR-130a-3p
- hsa-miR-130b-3p
- hsa-miR-150-5p
- hsa-miR-17-5p
- hsa-miR-186-3p
- hsa-miR-190a-3p
- hsa-miR-205-3p
- hsa-miR-20a-5p
- hsa-miR-20b-5p
- hsa-miR-212-5p
- hsa-miR-223-5p
- hsa-miR-301a-3p
- hsa-miR-301b-3p
- hsa-miR-302a-3p
- hsa-miR-302b-3p
- hsa-miR-302c-3p
- hsa-miR-302d-3p
- hsa-miR-302e
- hsa-miR-3135b
- hsa-miR-329-3p
- hsa-miR-362-3p
- hsa-miR-3652
- hsa-miR-3666
- hsa-miR-367-5p
- hsa-miR-372-3p
- hsa-miR-373-3p
- hsa-miR-3941
- hsa-miR-410-3p
- hsa-miR-4295
- hsa-miR-4297
- hsa-miR-4423-5p
- hsa-miR-4430
- hsa-miR-4495
- hsa-miR-454-3p
- hsa-miR-466
- hsa-miR-4672
- hsa-miR-4731-5p
- hsa-miR-4757-5p
- hsa-miR-4763-5p
- hsa-miR-4768-5p
- hsa-miR-483-3p
- hsa-miR-5011-5p
- hsa-miR-504-3p
- hsa-miR-5089-5p
- hsa-miR-511-3p
- hsa-miR-512-3p
- hsa-miR-519d-3p
- hsa-miR-520a-3p
- hsa-miR-520b-3p
- hsa-miR-520c-3p
- hsa-miR-520d-3p
- hsa-miR-520e-3p
- hsa-miR-520g-3p
- hsa-miR-520h
- hsa-miR-526b-3p
- hsa-miR-5581-5p
- hsa-miR-5589-5p
- hsa-miR-603
- hsa-miR-619-5p
- hsa-miR-640
- hsa-miR-6501-5p
- hsa-miR-6506-5p
- hsa-miR-6514-3p
- hsa-miR-6744-3p
- hsa-miR-6747-3p
- hsa-miR-6778-3p
- hsa-miR-6790-3p
- hsa-miR-6813-3p
- hsa-miR-6821-3p
- hsa-miR-6833-3p
- hsa-miR-6873-3p
- hsa-miR-6878-3p
- hsa-miR-6894-3p
- hsa-miR-744-3p
- hsa-miR-8485
- hsa-miR-93-5p
- hsa-miR-942-5p
